Organism: Danio rerio
Source: Alliance of Genome Resources disease annotations
Evidence codes: IEA electronic annotation; TAS traceable author statement

Associated genes (9):
- col4a3 (collagen, type IV, alpha 3): implicated, TAS PMID:35716957 | implicated via orthology, IEA based on COL4A3 (Hsa)
- col4a4 (collagen, type IV, alpha 4): implicated, TAS PMID:35716957
- col4a5 (collagen type IV alpha 5 chain): implicated via orthology, IEA based on COL4A5 (Hsa)
- mhc2d8.45b1 (major histocompatibility complex class II d8.45b1): implicated via orthology, IEA based on HLA-DRB1 (Hsa)
- mhc2dab (major histocompatibility complex class II DAB gene): implicated via orthology, IEA based on HLA-DRB1 (Hsa)
- mhc2dbb (major histocompatibility complex class II DBB gene): implicated via orthology, IEA based on HLA-DRB1 (Hsa)
- mhc2dcb (major histocompatibility complex class II DCB gene): implicated via orthology, IEA based on HLA-DRB1 (Hsa)
- mhc2dgb (major histocompatibility complex class II DGB gene): implicated via orthology, IEA based on HLA-DRB1 (Hsa)
- mmp30 (matrix metallopeptidase 30): marker via orthology, IEA based on MMP3 (Hsa)

Further genes annotated to more specific terms (3):
- mpv17 (mitochondrial inner membrane protein MPV17)
- myh9a (myosin, heavy chain 9a, non-muscle)
- myh9b (myosin, heavy chain 9b, non-muscle)

Disease: Alport syndrome
A syndrome disease that is characterized by glomerulonephritis, end-stage kidney disease, and hearing loss.
Identifier: DOID:10983
Synonyms: Alport's syndrome; congenital hereditary hematuria; DISEASE OF GLOMERULAR BASEMENT MEMBRANE; familial nephritis; hematuria nephropathy deafness syndrome; hematuric hereditary nephritis
Parent terms: is a monogenic disease; is a nephritis; is a syndrome; is a collagen disease; is a Urogenital Abnormalities
Child terms with annotated genes: Alport syndrome 3B (1); Alport syndrome 3A (3); Alport syndrome 2 (3); X-linked Alport syndrome (1)
